Organism: Bos taurus
Source: Gene Ontology annotations
Aspect: biological process
Evidence codes: IEA electronic annotation

Genes annotated directly (1):
- AGO2 (argonaute RISC catalytic component 2): involved in, IEA

GO term: siRNA-mediated gene silencing by mRNA destabilization
An siRNA-mediated post-transcriptional gene silencing pathway in which small interfering RNAs (siRNAs) direct the cleavage of target mRNAs. Once incorporated into a RNA-induced silencing complex (RISC), an siRNA will typically direct cleavage by base pairing with perfect or near-perfect complementarity to the target mRNA.
Identifier: GO:0090625
Synonyms: mRNA cleavage involved in gene silencing by siRNA; mRNA destabilization-mediated gene silencing by siRNA
Parent terms: is a mRNA destabilization; is a siRNA-mediated post-transcriptional gene silencing
